Set: abnormal heart atrium and ventricle connection
Species: Mus musculus (genes given as human orthologs)
Database: Harmonizome dataset MPO Gene-Phenotype Associations
Description: any anomaly in the in the position or pattern of the connection site of the heart atrium to the ventricles, usually occurring through the atrioventricular valves (Mammalian Phenotype Ontology, MP_0010435)
Link: http://www.informatics.jax.org/searches/Phat.cgi?id=MP:0010435
Set type: phenotype
Association: gene-phenotype associations from phenotyping studies of knockout mice
Measurement: association by various assays depending on phenotype

Genes (48):
- ADAM17 (ADAM metallopeptidase domain 17)
- ADAM19 (ADAM metallopeptidase domain 19)
- ARSB (arylsulfatase B)
- CC2D2A (coiled-coil and C2 domain containing 2A)
- CCN1 (cellular communication network factor 1)
- CITED2 (Cbp/p300 interacting transactivator with ED-rich tail 2)
- CNTRL (centriolin)
- COL18A1 (collagen type XVIII alpha 1 chain)
- CREBBP (CREB binding lysine acetyltransferase)
- CXCR4 (C-X-C motif chemokine receptor 4)
- DNAH11 (dynein axonemal heavy chain 11)
- DNAH5 (dynein axonemal heavy chain 5)
- DOCK1 (dedicator of cytokinesis 1)
- EFNA1 (ephrin A1)
- EFNB2 (ephrin B2)
- ERBB3 (erb-b2 receptor tyrosine kinase 3)
- FBN1 (fibrillin 1)
- FGFRL1 (fibroblast growth factor receptor like 1)
- FLNA (filamin A)
- GATA4 (GATA binding protein 4)
- GJA5 (gap junction protein alpha 5)
- GPC3 (glypican 3)
- HBEGF (heparin binding EGF like growth factor)
- HEY2 (hes related family bHLH transcription factor with YRPW motif 2)
- HHEX (hematopoietically expressed homeobox)
- IDUA (alpha-L-iduronidase)
- IGF2R (insulin like growth factor 2 receptor)
- KL (klotho)
- LEFTY1 (left-right determination factor 1)
- LEFTY2 (left-right determination factor 2)
- MEGF8 (multiple EGF like domains 8)
- MMP21 (matrix metallopeptidase 21)
- NF1 (neurofibromin 1)
- NFATC1 (nuclear factor of activated T cells 1)
- NTF3 (neurotrophin 3)
- NTRK3 (neurotrophic receptor tyrosine kinase 3)
- PAX3 (paired box 3)
- PDLIM7 (PDZ and LIM domain 7)
- PITX2 (paired like homeodomain 2)
- PKD1 (polycystin 1, transient receptor potential channel interacting)
- PTPN11 (protein tyrosine phosphatase non-receptor type 11)
- RXRA (retinoid X receptor alpha)
- SH3PXD2B (SH3 and PX domains 2B)
- SIRT1 (sirtuin 1)
- SMAD6 (SMAD family member 6)
- TGFB2 (transforming growth factor beta 2)
- TLL1 (tolloid like 1)
- ZFPM2 (zinc finger protein, FOG family member 2)
